Organism: Rattus norvegicus
Source: Gene Ontology annotations
Aspect: biological process
Further genes annotated only to more specific terms: 505
Evidence codes: IBA biological aspect of ancestor; IDA direct assay; IEA electronic annotation; IEP expression pattern; IGI genetic interaction; IMP mutant phenotype; ISO sequence orthology; ISS sequence or structural similarity; TAS traceable author statement

Genes annotated directly (189):
- Abo: involved in, IMP PMID:12499407
- Adcyap1: involved in, IDA PMID:15968088
- Adora2b: involved in, IMP PMID:12021208
- Adrb2: involved in, IDA PMID:16005083
- Agt: involved in, IDA PMID:22561449
- Agtr1a: acts upstream of or within, ISO | involved in, IMP PMID:22645419
- Agtr2: involved in, IMP PMID:22645419
- Akirin2: involved in, IMP PMID:18460465
- Aldh3a1: involved in, IMP PMID:12604187
- Anp32b: involved in, IMP PMID:11162633
- Areg: acts upstream of or within, ISO | involved in, IDA PMID:15509566; IMP PMID:8621257; IBA; IEA; 1 more
- Arnt2: involved in, IMP PMID:11029639
- Arrb1: involved in, IMP PMID:25486571
- Atf3 (activating transcription factor 3): involved in, IMP PMID:15990869
- Avp: involved in, IMP PMID:18787031
- Avpr1a: involved in, IMP PMID:17395547
- Avpr2: involved in, IMP PMID:18787031
- Bmp4: acts upstream of or within, ISO | involved in, IMP PMID:17286956; ISS; IBA; ISO
- Ca3: involved in, IDA PMID:10064618
- Camp: involved in, IMP PMID:16670350; IDA PMID:26527065
- Carm1: acts upstream of or within, ISO | involved in, IMP PMID:16508003
- Casr: involved in, IMP PMID:12700162
- Cav3: involved in, IMP PMID:21508095
- Cbx8: involved in, IMP PMID:23572236
- Cck: involved in, IDA PMID:15536283
- Cckbr: involved in, IMP PMID:17531331; ISS; ISO
- Ccn2: involved in, IMP PMID:19570811
- Ccnd1: involved in, IMP PMID:14604889; IEA; ISO
- Ccnd2: involved in, IMP PMID:12130558; ISO
- Ccnd3: involved in, IMP PMID:14576819
- Cd38: involved in, IMP PMID:19696022
- Cdc20: involved in, IMP PMID:7513050
- Cdk4: involved in, IMP PMID:17635516; ISO
- Cdx2: involved in, IDA PMID:12223343
- Cldn7 (claudin 7): involved in, IDA PMID:19276185
- Clu: involved in, IMP PMID:15591223
- Cnbp: acts upstream of or within, ISO | involved in, ISS
- Cntf: acts upstream of or within, ISO | involved in, IDA PMID:15831538
- Crh: involved in, IDA PMID:20080775
- Crlf1: involved in, IBA; IEA; ISO
- Csf1r: involved in, ISS; IBA; IEA; ISO
- Csf3 (colony stimulating factor 3): involved in, IDA PMID:8917083
- Cst3: involved in, IDA PMID:11144350; IDA PMID:1540157
- Cxcl10: involved in, IDA PMID:8798675
- Cxcl12 (C-X-C motif chemokine ligand 12): involved in, IMP PMID:17425785
- Dkc1 (dyskerin pseudouridine synthase 1): involved in, IDA PMID:10679015
- Dmd: involved in, IMP PMID:21886794
- Drd3: involved in, IDA PMID:15584906
- Dynap: involved in, IBA; ISO
- Edn1: acts upstream of or within, ISO | involved in, IDA PMID:19628632; IEA; ISO
- Ednra: involved in, IMP PMID:19270827
- Ednrb (endothelin receptor type B): involved in, IMP PMID:18683040; IMP PMID:19628632
- Efemp1: involved in, IMP PMID:18803302
- Egf: acts upstream of or within, ISO | involved in, ISS; IBA; IEA; ISO
- Enpp2: involved in, IDA PMID:12119361
- Epo: involved in, IMP PMID:21749867; IEA; ISO
- Epor: involved in, IMP PMID:21749867
- Erbb2: involved in, IMP PMID:9271418
- Erbb4: acts upstream of or within, ISO | involved in, ISS; ISO
- Ereg: involved in, IDA PMID:9990076; ISS; IBA; IEA; 1 more
- Ets1: involved in, IMP PMID:15806297
- F2r (coagulation factor II (thrombin) receptor): involved in, IDA PMID:12372796
- Fabp4: involved in, IMP PMID:9425108
- Faslg (Fas ligand): involved in, IDA PMID:18471522; IEA
- Fgf1: acts upstream of or within, ISO | involved in, ISS; IBA; IEA; ISO
- Fgf17: acts upstream of or within, ISO | involved in, IBA; IEA
- Fgf18: acts upstream of or within, ISO | involved in, IBA; IEA
- Fgf2 (fibroblast growth factor 2): acts upstream of or within, ISO | involved in, IDA PMID:12000311; IBA; IEA
- Fgf20: acts upstream of or within, IDA PMID:12704805 | involved in, IBA
- Fgf3: acts upstream of or within, ISO | involved in, IBA; IEA
- Fgf9: acts upstream of or within, ISO | involved in, IDA PMID:15231666; IBA
- Fgfr1: acts upstream of or within, ISO | involved in, IEA; ISS; IBA; ISO
- Fgfr2: acts upstream of or within, ISO | involved in, IEA; IBA; ISO
- Fgfr3: acts upstream of or within, ISO | involved in, IDA PMID:15231666; IEA; IBA; ISO
- Fgfr4 (fibroblast growth factor receptor 4): acts upstream of or within, ISO | involved in, IEA; ISS; IBA; ISO
- Fnta: involved in, IMP PMID:10544242
- Fntb: acts upstream of or within, ISO | involved in, IMP PMID:10544242
- Fut1: involved in, IDA PMID:10764825
- Ghrhr: involved in, IBA; IEA; ISO
- Glce: involved in, IMP PMID:24499487
- Glp1r: involved in, IMP PMID:10580413
- Gnai2: involved in, IMP PMID:12573529; IEA; ISO
- Gnas: involved in, IDA PMID:17363453
- Hdac1: involved in, IMP PMID:21465537; IEA; ISO
- Hdac2: involved in, IMP PMID:21465537; IEA; ISO
- Hgf: involved in, TAS PMID:12181355
- Hif1a: involved in, IMP PMID:11029639
- Hmgb1: involved in, IDA PMID:18929840
- Hmgcr: involved in, IMP PMID:12713866; IMP PMID:21907337
- Htr2a: involved in, IMP PMID:15087293
- Id2 (inhibitor of DNA binding 2): involved in, IDA PMID:11706002
- Id3: involved in, TAS PMID:15966691
- Ifng (interferon gamma): involved in, IDA PMID:20624457
- Igf1: acts upstream of or within, ISO | involved in, ISS; IBA; ISO
- Ikbkb: involved in, IMP PMID:15939736
- Il11: acts upstream of or within, ISO | involved in, IBA; IEA; ISO
- Il15: involved in, IMP PMID:9826341; IEA
- Il24: involved in, IMP PMID:15326486
- Il3: acts upstream of or within, ISO | involved in, IDA PMID:3263940; IMP PMID:9573350; ISS; ISO
- Il31ra: involved in, IBA; IEA; ISO
- Il34: involved in, IEA; IBA; ISO; ISS PMID:18467591
- Il4 (interleukin 4): acts upstream of or within, ISO | involved in, IDA PMID:17125592
- Il5: involved in, IDA PMID:10331007
- Il6r: involved in, IMP PMID:19961020; IBA; ISO
- Ilk: acts upstream of or within, ISO | involved in, IMP PMID:16941698
- Insl3: involved in, IDA PMID:12356938
- Itgav: involved in, IDA PMID:11953315; IEA; ISO
- Jak2 (Janus kinase 2): involved in, IMP PMID:16567515; IEA
- Jun: involved in, IMP PMID:15609298
- Kdr (kinase insert domain receptor): involved in, IMP PMID:17881084; IBA; ISO
- Kit: acts upstream of or within, ISO | involved in, IMP PMID:15302600; IMP PMID:7536501; IEA
- Kitlg: acts upstream of or within, ISO | involved in, IDA PMID:2208279; IBA; IEA; ISO
- Klf5: involved in, IEP PMID:14726538
- Klk1: involved in, IMP PMID:17473535
- Lep: involved in, IDA PMID:18978578
- Lgals3: involved in, IMP PMID:19573520
- Mapk1: involved in, IEP PMID:15583728
- Mas1: involved in, IDA PMID:1332507; IMP PMID:22561449
- Mfge8: involved in, IEP PMID:11085522
- Myc: acts upstream of or within, ISO | involved in, IGI with Cebpd PMID:21980073; IBA
- Nbn: involved in, IMP PMID:17442057
- Ncor1: involved in, IMP PMID:19608741
- Ndufaf4: involved in, IMP PMID:14871833
- Ngf: involved in, IDA PMID:18846328
- Nlgn2: involved in, IDA PMID:22528485
- Nmb: involved in, IDA PMID:8532598
- Nod2: involved in, IDA PMID:16254493
- Nog: involved in, IMP PMID:15265600
- Nolc1: involved in, IGI with SGD:S000001800 PMID:12700234
- Npm1: acts upstream of or within, ISO | involved in, ISS; ISO
- Npy: involved in, IDA PMID:21595512
- Npy5r: involved in, IMP PMID:21595512
- Nrg1: involved in, IDA PMID:19786050; ISO
- Ntrk2: involved in, IDA PMID:9582017
- Optn: involved in, IMP PMID:22194658
- Osmr: involved in, IBA; ISO
- Osr2: acts upstream of or within, ISO | involved in, ISS
- Pax2: involved in, IMP PMID:15569307
- Pdgfa: acts upstream of or within, ISO | involved in, IMP PMID:15267171; ISS; IBA; IEA; 1 more
- Pdgfb: involved in, ISS; IBA; ISO
- Pdgfra: involved in, IMP PMID:15267171; ISS; IBA; IEA; 1 more
- Pdgfrb: involved in, IMP PMID:15267171; IBA; IEA; ISO
- Pdx1: acts upstream of or within, ISO | involved in, IMP PMID:11158595
- Pggt1b: involved in, IMP PMID:10544242
- Pgr (progesterone receptor): involved in, IDA PMID:16020483
- Pla2g1b: involved in, IDA PMID:1918029; ISO
- Pla2g4a: involved in, IMP PMID:17060404
- Plau: involved in, IMP PMID:16899994
- Pomc: involved in, IDA PMID:21167253
- Prkaa1: involved in, IDA PMID:17720864
- Prkaca: involved in, IMP PMID:23349233
- Prkcz: involved in, IMP PMID:16679391
- Prkra: involved in, IMP PMID:19541653
- Prl: acts upstream of or within, ISO | involved in, IMP PMID:17640386
- Prl3d4: involved in, IMP PMID:8822264
- Ptger4: involved in, IMP PMID:19233324
- Ptgs2: involved in, IMP PMID:22165968
- Ptk2b: involved in, IEP PMID:11352836; IEA; ISO
- Rarg: acts upstream of or within, ISO | involved in, IMP PMID:11072095; IEA
- Reg3b: involved in, IMP PMID:24055447; IBA
- Rrm2: involved in, IMP PMID:17404105
- S100a13: involved in, IMP PMID:10921913
- S100b: involved in, IMP PMID:2229184; IBA
- Shc1: involved in, IMP PMID:7513704
- Shh: acts upstream of or within, ISO | involved in, IDA PMID:9236238; ISS; IEA; ISO
- Shmt2: involved in, IDA PMID:12138190
- Slc25a27: involved in, IDA PMID:16716360
- Smo (smoothened, frizzled class receptor): acts upstream of or within, ISO | involved in, IDA PMID:20600593
- Sox9: acts upstream of or within, ISO | involved in, ISS; IEA; ISO
- Spdya (speedy/RINGO cell cycle regulator family member A): involved in, IBA; ISO
- Spr: involved in, IMP PMID:12604243
- Src: involved in, IMP PMID:16530387
- Stat1: involved in, IDA PMID:15948243
- Stat3: involved in, IMP PMID:23608221
- Stat4: involved in, IDA PMID:15948243
- Sts: involved in, IMP PMID:17268815
- Syf2: involved in, IMP PMID:24301298
- Tgfa: acts upstream of or within, ISO | involved in, IMP PMID:12021046; IMP PMID:19346670; IBA; IEA
- Tgfb1: acts upstream of or within, ISO | involved in, ISS; IEA; ISO
- Tgfb2: involved in, IDA PMID:11002343; ISS; ISO
- Thpol1: involved in, IDA PMID:16087157; IEA; ISO
- Thrb: involved in, IMP PMID:16574785
- Tp63: involved in, IMP PMID:11850815
- Trpc5: involved in, IMP PMID:21984481
- Tshr: involved in, IDA PMID:18719020
- Vegfa: acts upstream of or within, ISO | involved in, TAS PMID:12181492; IMP PMID:18614764; ISO
- Vegfc: acts upstream of or within, IDA PMID:16462734; ISO | involved in, IEA
- Wnt7a: involved in, IMP PMID:18567805
- Ybx1: involved in, IMP PMID:15615704

Genes annotated directly: acts upstream of or within, ISO (110):
Adm, Aldh1a2, Bcl2l1, Birc6, Brk1, Btc, Calcrl, Cd248, Cdca7l, Cdkn1b, Col18a1, Crip2, Cripto, Csf1, Cul4a, Ddr2, Dlg1, E2f3, Eapp, Edn3, F2, Fgf21, Fgf6, Fgf7, Fgfbp1,
Gas1, Gdnf, Gkn1, Gli2, Hipk1, Hipk2, Hlx, Hmga2, Hmx2, Hoxa3, Hpse2, Hsf4, Icmt, Id4, Il21, Insm1, Irs2, Isl1, Itgb1, Klb, Mab21l1, Mab21l2, Marcksl1, Mdm4, Mecp2,
Med1, Mir24-1, Mir24-2, Mta3, Mycn, Myocd, Nkx2-5, Nkx2-6, Nodal, Notch2, Nr2e1, Ntn1, Odc1, Pbx1, Plac8, Pou1f1, Pou3f2, Ppard, Prok1, Pth1r, Pthlh, Pura, Rac2, Rad51b, Rbpj,
Recql4, Rogdi, Rpa1, Rtkn2, Runx2, S1pr1, Shc4, Smarca4, Sp6, Sphk1, Sphk2, St8sia1, Stat5a, Stat5b, Suz12, Tbx1, Tbxt, Tff2, Tgfbr3, Tial1, Tjp1, Tlx1, Tnc, Tns3, Tpd52,
Traf5, Ufl1, Vegfd, Vsx2, Wdr77, Wnt10b, Wnt3a, Wnt5a, Wnt7b, Yap1

Genes annotated directly: involved in, ISO (95):
Acer2, Adam10, Adam17, Aif1, Akr1c2, Akr1c3, Ash2l, Asz1, Bambi, Bloc1s2, Bmp2, Bmp5, Bmpr1b, Ccar1, Cd47, Cdk2, Cep43, Chrna7, Clec7a, Cnot6, Cnot7, Cnot8, Cops9, Crlf2, Cx3cl1,
Cxcr2, Derl2, Edn2, Efnb2, Fbxo5, Fn1, Gcnt2, Ghrh, Gid8, Grem1, Grk5, Hdac4, Hmgn5, Hmgn5b, Hpse, Igf1r, Il18, Il1b, Il6, Ins2, Insr, Itgb1bp1, Kdm4c, Lamc2, Lgmn,
Mif, Mir132, Mir141, Mir200b, Mir208a, Mir21, Mir295-1, Mir295-2, Mir711, Mlxipl, Mvd, Nkx3-1, Nox1, Ntf3, Ntrk3, Osm, Pitx2, Pramex1, Prdx3, Pten, Ptn, Ptpn6, Rab25, Rela, Rprd1b,
Rps15a, Rps4x, Scx, Sfrp1, Shank2, Sirt1, Slc25a33, Sox4, Ssbp3, Stx3, Stx4, Tfap2b, Tgfbr1, Tiam1, Tmem250, Tslp, Tspyl5, Wnt2, Xbp1, Zfp703

Genes annotated directly: acts upstream of or within, ISO | involved in, IBA (9):
Cntfr, Fgf19, Fgf5, Fgf4, Kras, Tsc22d1, Il11ra1, Hbegf, Fgf10

Genes annotated directly: involved in, IEA (47):
- Pramef8l2 (PRAME family member 8 like 2)
- LOC120103107 (PRAME family member 12-like)
- Tert (telomerase reverse transcriptase)
- Pramel38 (PRAME like 38)
- Pramel36 (PRAME like 36)
- Pramel38l1 (PRAME like 38 like 1)
- Tnf (tumor necrosis factor)
- Itgb3 (integrin subunit beta 3)
- Oog3 (oogenesin 3)
- Pramef5 (PRAME family member 5)
- Cd40lg (CD40 ligand)
- LOC120096511 (PRAME family member 8-like)
- Ltb (lymphotoxin beta)
- Cdkn1a (cyclin-dependent kinase inhibitor 1A)
- Pramel6 (preferentially expressed antigen in melanoma-like 6)
- Pramef27 (PRAME family member 27)
- Oog3l1 (oogenesin 3 like 1)
- Pramel38l2 (PRAME like 38 like 2)
- Pramel7 (preferentially expressed antigen in melanoma-like 7)
- Hdac1l (histone deacetylase 1-like)
- Tgfbr2 (transforming growth factor, beta receptor 2)
- Tnfsf10 (TNF superfamily member 10)
- LOC134481897 (PRAME family member 8-like)
- Lta (lymphotoxin alpha)
- Pramef8l1 (PRAME family member 8 like 1)
- Pramel53 (PRAME like 53)
- Zfp335 (zinc finger protein 335)
- Cd86 (CD86 molecule)
- Pramef17 (PRAME family member 17)
- Pramef12 (PRAME family member 12)
- Pramef25 (PRAME family member 25)
- LOC100909936 (putative PRAME family member 24-like)
- Pax7 (paired box 7)
- Pramef20l1 (PRAME family member 20 like 1)
- Bnc1 (basonuclin zinc finger protein 1)
- Pramef8 (PRAME family member 8)
- Hilpda (hypoxia inducible lipid droplet-associated)
- Pramef20 (PRAME family member 20)
- Oog1 (oogenesin 1)
- Pramef8l3 (PRAME family member 8 like 3)
- Pramel36l1 (PRAME like 36 like 1)
- Tnfsf4 (TNF superfamily member 4)
- LOC120096510 (oogenesin-1-like)
- Tnfsf9 (TNF superfamily member 9)
- Ager (advanced glycosylation end product-specific receptor)
- Pramel53l1 (PRAMEL 53 like 1)
- LOC134481896 (PRAME family member 20-like)

Genes annotated directly: involved in, IEA; ISO (47):
- Tbx3 (T-box transcription factor 3)
- Cep131 (centrosomal protein 131)
- Acer3 (alkaline ceramidase 3)
- Cdc7 (cell division cycle 7)
- Nacc1 (nucleus accumbens associated 1)
- Sinhcaf (SIN3-HDAC complex associated factor)
- Cldn5 (claudin 5)
- Rpl23 (ribosomal protein L23)
- Thbs1 (thrombospondin 1)
- Il7r (interleukin 7 receptor)
- Fer (FER tyrosine kinase)
- Hcls1 (hematopoietic cell specific Lyn substrate 1)
- Ccpg1 (cell cycle progression 1)
- Crkl (CRK like proto-oncogene, adaptor protein)
- Sapcd2 (suppressor APC domain containing 2)
- Ptgfr (prostaglandin F receptor)
- Kmt2d (lysine methyltransferase 2D)
- Gdf9 (growth differentiation factor 9)
- Kif14 (kinesin family member 14)
- Prc1 (protein regulator of cytokinesis 1)
- Wwtr1 (WW domain containing transcription regulator 1)
- Srpk2 (SRSF protein kinase 2)
- Bst1 (bone marrow stromal cell antigen 1)
- Fzr1 (fizzy and cell division cycle 20 related 1)
- Ddrgk1 (DDRGK domain containing 1)
- Gli1 (GLI family zinc finger 1)
- Clcf1 (cardiotrophin-like cytokine factor 1)
- Pkhd1 (PKHD1 ciliary IPT domain containing fibrocystin/polyductin)
- Itgax (integrin subunit alpha X)
- Garem1 (GRB2 associated regulator of MAPK1 subtype 1)
- Lrp5 (LDL receptor related protein 5)
- Prox1 (prospero homeobox 1)
- Esm1 (endothelial cell-specific molecule 1)
- Sfrp2 (secreted frizzled-related protein 2)
- Nccrp1 (NCCRP1, F-box associated domain containing)
- Ezh2 (enhancer of zeste 2 polycomb repressive complex 2 subunit)
- Helz (helicase with zinc finger)
- Maz (MYC associated zinc finger protein)
- Nop2 (NOP2 nucleolar protein)
- Kif20b (kinesin family member 20B)
- Calr (calreticulin)
- Folr2 (folate receptor beta)
- Pdf (peptide deformylase (mitochondrial))
- Has2 (hyaluronan synthase 2)
- Smad4 (SMAD family member 4)
- Epha4 (Eph receptor A4)
- Pak1 (p21 (RAC1) activated kinase 1)

Genes annotated directly: acts upstream of or within, ISO | involved in, IEA (5):
Ihh, Nanog, Pax3, Rarb, Tnfsf13

Genes annotated directly: involved in, IBA (21):
Hrasl1, Dynapl1, Fgf23, Ghr, Il3ra, Il12rb2, Fgf16, Lepr, Il12rb1, Reg3a, Flt1, Reg3g, Flt3, Pdgfd, Meis2, Il13ra2, Eras, Nras, Reg1a, Prlr, Il23r

Genes annotated directly: involved in, ISS; ISO (34):
- Chp2 (calcineurin-like EF hand protein 2)
- Grn (granulin precursor)
- Rnf187 (ring finger protein 187)
- Slc25a5 (solute carrier family 25 member 5)
- Pgf (placental growth factor)
- Dpp4 (dipeptidylpeptidase 4)
- Epcam (epithelial cell adhesion molecule)
- Mapk15 (mitogen-activated protein kinase 15)
- Pou3f3 (POU class 3 homeobox 3)
- Sdcbp (syndecan binding protein)
- Lyn (LYN proto-oncogene, Src family tyrosine kinase)
- Hck (HCK proto-oncogene, Src family tyrosine kinase)
- Ar (androgen receptor)
- Tipin (timeless interacting protein)
- Aqp11 (aquaporin 11)
- Gab2 (GRB2-associated binding protein 2)
- Htr2b (5-hydroxytryptamine receptor 2B)
- Dll1 (delta like canonical Notch ligand 1)
- Pdcd10 (programmed cell death 10)
- Marchf7 (membrane associated ring-CH-type finger 7)
- Csnk2a1 (casein kinase 2 alpha 1)
- Igf2 (insulin-like growth factor 2)
- Slc35f6 (solute carrier family 35, member F6)
- Gper1 (G protein-coupled estrogen receptor 1)
- Cib1 (calcium and integrin binding 1)
- Tgfb3 (transforming growth factor, beta 3)
- Hes5 (hes family bHLH transcription factor 5)
- Trpm4 (transient receptor potential cation channel, subfamily M, member 4)
- Emp2 (epithelial membrane protein 2)
- Cxcr3 (C-X-C motif chemokine receptor 3)
- Cacul1 (CDK2-associated, cullin domain 1)
- Ccdc117 (coiled-coil domain containing 117)
- Rps6 (ribosomal protein S6)
- Clec11a (C-type lectin domain containing 11A)

Genes annotated directly: acts upstream of or within, ISO | involved in, IEA; ISO (6):
Notch1 Flt3lg Fgf8 Cnot6l Csf2 Rara

Genes annotated directly: involved in, ISS; IEA; ISO (5):
- Mzb1 (marginal zone B and B1 cell-specific protein)
- Bcar3 (BCAR3 adaptor protein, NSP family member)
- Timp1 (TIMP metallopeptidase inhibitor 1)
- Ptk2 (protein tyrosine kinase 2)
- Epgn (epithelial mitogen)

Genes annotated directly: acts upstream of or within, ISO | involved in, ISO (7):
Bcl2 Ctnnb1 Egfr Foxm1 Hes1 Phip Wnt1

Genes annotated directly: acts upstream of or within, ISO | involved in, IBA; ISO (6):
Flt4 Hras Il6st Lif Lifr Pdgfc

Shown not to apply (1):
- Erbb4 : acts upstream of or within, ISO

GO term: positive regulation of cell population proliferation
Any process that activates or increases the rate or extent of cell proliferation.
Identifier: GO:0008284
Synonyms: up regulation of cell proliferation; up-regulation of cell proliferation; upregulation of cell proliferation
Parent terms: is a regulation of cell population proliferation; is a positive regulation of cellular process
Regulates: positively regulates cell population proliferation
Child terms with annotated genes: positive regulation of mesenchymal cell proliferation (39); positive regulation of skeletal muscle cell proliferation (5); positive regulation of osteoblast proliferation (15); positive regulation of cell proliferation by VEGF-activated platelet derived growth factor receptor signaling pathway (3); positive regulation of fibroblast proliferation (76); positive regulation of smooth muscle cell proliferation (141); positive regulation of epithelial cell proliferation (246); positive regulation of cardiac muscle cell proliferation (39); positive regulation of glial cell proliferation (33); positive regulation of growth plate cartilage chondrocyte proliferation (1); positive regulation of fat cell proliferation (5); positive regulation of leukocyte proliferation (171); positive regulation of hair follicle cell proliferation (1); positive regulation of cell proliferation in bone marrow (11); positive regulation of secondary heart field cardioblast proliferation (5); positive regulation of cell proliferation involved in kidney development (11); positive regulation of chondrocyte proliferation (10); positive regulation of trophectodermal cell proliferation (2); positive regulation of germ cell proliferation (3); positive regulation of mammary stem cell proliferation (1); positive regulation of cell proliferation involved in heart morphogenesis (5); positive regulation of neural precursor cell proliferation (69); positive regulation of myoblast proliferation (13); positive regulation of stem cell proliferation (37)
